Set: stolon
Species: Homo sapiens
Database: Harmonizome dataset TISSUES Text-mining Tissue Protein Expression Evidence Scores
Description: A horizontal branch from the base of a plant that produces new plants from buds at its tip or nodes (as in the strawberry). (BRENDA Tissue and Enzyme Source Ontology, BTO_0001306)
Set type: tissue
Association: protein-tissue associations from automated text-mining of biomedical literature
Measurement: association by text-mining

Genes (89):
ENOX1, IQCH, TMEM102, FAM3A, IREB2, KIFC3, RAB20, IGLV9-49, ETFA, GUSB, LRRC38, CRPPA, RPS16, NMS, UGP2, CLPB, KLK15, CCDC34, SLC7A4, ETV3, WRNIP1, DDX47, COPS2, SARS1, FBXO17,
KHDRBS3, CALM2, CALM3, CALM1, ACO2, TARS1, SIRT4, CHMP2A, MRS2, WNT3, ACO1, NIT1, HHAT, PYGB, PYGL, PYGM, SLK, MLX, TERF1, FDFT1, NME3, NME4, APOA1, MT2A, PHF1,
CYP20A1, CILK1, MGAM, PRSS21, PIK3C2A, GRIN2B, GRIK1, SRY, TFAM, TNNT2, SUCLG2, FBP1, APOA2, MTR, OLR1, H4C15, H4C14, H4C12, H4C11, H4C2, H4C8, H4C9, H4C4, H4C3, H4C5,
H4C1, H4C6, NME2, H4C13, H4C16, TSKU, CCL22, STK11, CETP, FOXP2, MDH2, MDH1, PTPA, CAT
